Relations of Homo sapiens ATP6V0B in curated interaction databases, through Pathway Commons

ATP6V0B interacts with ADGRG3 (IntAct/BioGRID) [PMID 32296183]; ADRB2 (IntAct/BioGRID) [PMID 28298427]; APOD (IntAct/BioGRID) [PMID 32296183]; COL4A5 (IntAct/BioGRID) [PMID 32296183]; EMP1 (IntAct/BioGRID) [PMID 32296183]; FAM210B (IntAct/BioGRID) [PMID 32296183]; FAS (IntAct/BioGRID) [PMID 21988832]; GJA8 (IntAct/BioGRID) [PMID 32296183]; GLP1R (BioGRID) [PMID 23864651]; GPR42 (IntAct/BioGRID) [PMID 32296183]; GPR61 (IntAct/BioGRID) [PMID 32296183]; INSIG2 (IntAct/BioGRID) [PMID 32296183]; IRAK3 (IntAct/BioGRID) [PMID 21988832]; KLRC1 (IntAct/BioGRID) [PMID 32296183]; MFF (IntAct/BioGRID) [PMID 32296183]; MIP (IntAct/BioGRID) [PMID 32296183]; MOV10 (BioGRID) [PMID 22658674]; MS4A3 (IntAct/BioGRID) [PMID 32296183]; MTNR1B (IntAct/BioGRID) [PMID 26514267]; NRM (IntAct/BioGRID) [PMID 32296183]; NXF1 (BioGRID) [PMID 22658674]; RIGI (BioGRID) [PMID 32513696]; SLC10A1 (IntAct/BioGRID) [PMID 32296183]; SLC2A5 (IntAct/BioGRID) [PMID 32296183]; SNTA1 (BioGRID) [PMID 15123239].
ATP6V0B interacts with SPACA1 (IntAct/BioGRID) [PMID 32296183]; STOM (IntAct/BioGRID) [PMID 32296183]; TM4SF19 (IntAct/BioGRID) [PMID 32296183]; TMEM242 (IntAct/BioGRID) [PMID 32296183]; VMA21 (IntAct/BioGRID) [PMID 32296183]; YWHAE (BioGRID) [PMID 16260042]; YWHAG (IntAct/BioGRID) [PMID 21988832].
ATP6V0B is in a complex with ATP6AP1 (IntAct) [PMID 14681455, 32001091, 33065002]; ATP6AP2 (IntAct) [PMID 14681455, 32001091, 33065002]; ATP6V0A1 (IntAct) [PMID 14681455, 32001091, 33065002]; ATP6V0A2 (IntAct) [PMID 14681455, 32001091, 33065002]; ATP6V0A4 (IntAct) [PMID 14681455, 32001091, 33065002]; ATP6V0C (IntAct) [PMID 14681455, 32001091, 33065002]; ATP6V1A (IntAct) [PMID 14681455, 32001091, 33065002]; ATP6V1D (IntAct) [PMID 14681455, 32001091, 33065002]; ATP6V1F (IntAct) [PMID 14681455, 32001091, 33065002]; ATP6V1H (IntAct) [PMID 14681455, 32001091, 33065002]; RNASEK (IntAct) [PMID 14681455, 32001091, 33065002]; TCIRG1 (IntAct) [PMID 14681455, 32001091, 33065002].